PRG4 (Homo sapiens): relations recorded in MSigDB transcription factor motif sets

PRG4 has its expression controlled by AR; CBFA2T2; CBFA2T3; CEBPA; CEBPB; EBF2; ELK1; ETS2; FOXF2; GATA4; HNF4A; IRF7; JUN; MAFG; MAZ; MECOM; NFE2; NFE2L1; NKX2-1; NR3C1; PAX2; PITX2; POU3F1; PRRX2; SOX9.
PRG4 has its expression controlled by STAT5A; STAT5B; TAL1; TCF3; TCF4; TLX2; ZBTB18.